# anaphase-promoting complex binding

Organism: Gallus gallus
Source: Gene Ontology annotations
Aspect: molecular function
Evidence codes: IBA biological aspect of ancestor; IEA electronic annotation

Binding to an anaphase-promoting complex. A ubiquitin ligase complex that degrades mitotic cyclins and anaphase inhibitory protein, thereby triggering sister chromatid separation and exit from mitosis.

Genes annotated directly (3):
- CDC20B (cell division cycle 20B): enables, IEA; IBA
- CLSPN (claspin): enables, IBA; IEA
- FZR1 (fizzy/cell division cycle 20 related 1): enables, IEA; IBA

Genes annotated directly: enables, IEA (5):
CCNF, CDC20, FBXO5, PLK1, PTEN

Identifier: GO:0010997
Synonyms: APC binding
Parent terms: is a protein-containing complex binding
